DENDRITIC CELL BDCA1POS BLOOD
Homo sapiens, SignatureDB (Staudt laboratory)

Genes (27):
ARHGEF40, ASGR2, CD163, CD1A, COL9A2, CSF3R, DHRS9, DTNA, ENHO, GRIP1, HBEGF, IL13RA1, IL1R2, IL1RN, IL27RA, LAYN, LOC100505483, MICAL2, MPP7, RTN1, SERINC5, SGMS2, SGSH, SLC2A3, TNFRSF10D, VCAN, VSIG4
